Compound: chlorambucil
Species: Homo sapiens
Database: DSigDB
Evidence: text mining of abstracts

Genes named with it (6):
- CEBPZ (CCAAT enhancer binding protein zeta): PMID 21454219, 21456308, 22972131, 23021127, 20614951, 21222497
- CDT1 (chromatin licensing and DNA replication factor 1): PMID 22296667, 20215548, 22962562, 24486881, 24486881
- HBB (hemoglobin subunit beta): PMID 24597143, 24368244, 22860921, 22507796, 24104591
- CREBRF (CREB3 regulatory factor): PMID 22168274, 22035743, 24048793, 22675167, 23086750, 24128861
- TP53 (tumor protein p53): PMID 20215548, 19918261, 24415640, 24048793, 23556086, 23556086
- ALB (albumin): PMID 22972125, 20691925, 23725434, 23725434, 24635379
